microRNA set: 5'-deoxyribose-5-phosphate lyase activity
Species: Homo sapiens
Database: miEAA, miRPathDB GO Molecular function mature

microRNAs (5):
- hsa-miR-326
- hsa-miR-506-5p
- hsa-miR-34a-5p
- hsa-miR-181b-5p
- hsa-miR-892c-5p
